# Endosome

Organism: Homo sapiens
Source: Enrichr library Jensen COMPARTMENTS
Set type: proteins located in a subcellular compartment
Resource: http://compartments.jensenlab.org/

Genes (788):
ABCA2, ABCA5, ABCA7, ABCB6, ABCG1, ACAP1, ACAP2, ACE, ACKR1, ACKR2, ACKR3, ACKR4, ADAM30, ADCYAP1R1, ADRA2C, ADRB1, ADRB2, AKT2, ALS2, AMN, AMOTL2, ANGPTL3, ANKFY1, ANKRD13A, ANKRD13B,
ANKRD13D, ANKRD27, ANKRD50, ANTXR1, ANTXR2, ANXA1, ANXA2, ANXA6, ANXA8, ANXA8L1, AOC3, AP1AR, AP1G1, AP1G2, AP2A1, AP2A2, AP2B1, AP2M1, AP2S1, AP3D1, AP4B1, AP4E1, AP4M1, AP4S1, AP5M1,
AP5S1, APOA1, APOA2, APOA4, APOB, APOC2, APOC3, APOE, APP, APPL1, APPL2, AQP2, ARC, ARF1, ARF6, ARFGEF2, ARHGAP32, ARHGAP44, ARL8A, ARL8B, ARPC2, ARRDC3, ARRDC4, ASTN1, ASTN2,
ATG9A, ATP11A, ATP11B, ATP11C, ATP13A2, ATP1A1, ATP1A2, ATP6AP1, ATP6V0A1, ATP6V0A2, ATP6V0A4, ATP6V0B, ATP6V0C, ATP6V0D1, ATP6V0D2, ATP6V0E1, ATP6V0E2, ATP6V1E1, ATP7A, ATP7B, ATP8A2, ATP9A, ATP9B, AVL9, AVPR1A,
AVPR1B, AVPR2, B2M, BACE1, BACE2, BDKRB2, BECN1, BET1L, BIRC6, BLOC1S1, BLOC1S6, BOK, BST2, C1orf210, C3W5P5, C9orf72, CALCRL, CARMIL1, CARMIL2, CAV1, CBLIF, CCDC120, CCDC154, CCDC22, CCDC93,
CCR5, CD14, CD164, CD1A, CD1B, CD1C, CD1D, CD1E, CD207, CD300LG, CD320, CD4, CD63, CD68, CD74, CD79A, CD8B, CDH1, CDK2, CDKN1B, CFTR, CHID1, CHMP1A, CHMP1B, CHMP2A,
CHMP2B, CHMP3, CHMP4A, CHMP4B, CHMP4C, CHMP5, CHMP6, CHMP7, CLCN3, CLCN4, CLCN5, CLCN6, CLEC16A, CLEC18A, CLEC18B, CLEC18C, CLIP1, CLIP3, CLN3, CLTA, CLTC, CLTCL1, CLVS1, CLVS2, CNTNAP2,
COMMD1, CORO1A, CPNE6, CPTP, CRHBP, CRHR1, CRKL, CST3, CTNS, CTSB, CTSE, CTSH, CTSK, CTSL, CTSS, CUBN, CXCR4, CYB561A3, CYBA, CYTIP, DBNL, DCSTAMP, DDIT3, DENND6A, DENND6B,
DERL1, DERL2, DGKH, DIAPH2, DIO3, DKK1, DNAJC13, DNER, DNM2, DOP1A, DOP1B, DTNBP1, DYNC1I1, DYSF, ECE1, ECPAS, EEA1, EGFR, EHD1, EHD2, EHD3, EHD4, ELAPOR1, ENTR1, EPHA3,
EPHA4, EPHA8, EPHB1, EPS15, EQTN, ERBB2, EXOC8, EXPH5, EZR, F2R, F2RL1, FAM21D, FCGR1A, FCGR1BP, FCHSD1, FCHSD2, FGD2, FGD5, FGFR4, FIG4, FKBP15, FLOT1, FLOT2, FLT1, FOLR1,
FRS2, FYCO1, FYN, FZD5, GALNTL5, GAPVD1, GCGR, GGA1, GGA2, GGA3, GJA1, GNPNAT1, GOLIM4, GOLPH3, GOSR2, GPC1, GPER1, GPR107, GPR161, GRAP2, GRB14, GRB2, GRIA1, GRIP1, GRIPAP1,
HAVCR2, HDAC6, HFE, HGS, HLA-A, HLA-B, HLA-C, HLA-DMA, HLA-DMB, HLA-DOA, HLA-DOB, HLA-DPA1, HLA-DPB1, HLA-DQA2, HLA-DRA, HLA-DRB1, HLA-DRB5, HLA-E, HLA-F, HLA-G, HMGB1, HPS6, HRG, HSD17B6, HSPA8,
HSPD1, HTR4, HTT, IFITM3, IFNAR1, IGF2R, IKBKE, IL15, INPP5B, INPP5F, INS, INSR, IRAK1, IRAK2, IRAK4, IRF7, ITGB1, ITM2B, JAK2, KCNH1, KCNJ11, KCNK1, KCNQ1, KDR, KIAA0319,
KIDINS220, KIF13A, KIF16B, KIFC1, KREMEN2, LAMP1, LAMP2, LAMP3, LAMP5, LAMTOR1, LAMTOR2, LAMTOR3, LAMTOR4, LAMTOR5, LDLR, LDLRAD4, LDLRAP1, LEPROT, LEPROTL1, LGMN, LHCGR, LIPG, LLGL1, LMTK2, LNPEP,
LPAR1, LRAT, LRP1, LRP2, LRP6, LRPAP1, LRRK2, LTV1, LY96, M6PR, MAGEL2, MAGI2, MAL, MAP1LC3A, MAP2K1, MAP2K2, MAP3K7, MAPK1, MAPK3, MARCHF1, MARCHF2, MARCHF3, MARCHF8, MCOLN1, MGRN1,
MIB2, MICALL1, MICALL2, MITD1, MLC1, MMD, MMGT1, MMP14, MRC1, MTM1, MTMR2, MTMR4, MVB12A, MVB12B, MYD88, MYO1B, MYO1D, NAPSA, NBR1, NCF4, NDFIP1, NDFIP2, NDRG1, NEURL1B, NF2,
NGF, NGFR, NIPA1, NIPA2, NISCH, NMNAT2, NOX1, NPC1, NRP1, NSG1, NSG2, NTRK1, NTRK2, NUCB1, NUMB, OCA2, OCIAD1, OCIAD2, OCRL, OPTN, OR2A4, OSBPL11, OSBPL1A, OSBPL9, PACSIN1,
PACSIN2, PACSIN3, PAK3, PANK1, PARM1, PCSK9, PDCD6, PGA3, PGA4, PGA5, PHB1, PHETA1, PHETA2, PI4K2A, PI4KB, PIK3C3, PIK3R4, PIKFYVE, PIP4P1, PIP4P2, PKN1, PLA2G4B, PLD1, PLEKHB2, PLEKHF1,
PLEKHF2, PLEKHJ1, PLEKHM1, PLEKHM2, PLIN3, PMEL, PMEPA1, PML, PRAF2, PRDX3, PRF1, PRKCI, PRKCZ, PRLR, PRSS16, PTP4A1, PTP4A2, PTP4A3, PTPN1, PTPN23, PTPRN, RAB10, RAB11A, RAB11B, RAB11FIP1,
RAB11FIP2, RAB11FIP3, RAB11FIP4, RAB11FIP5, RAB12, RAB13, RAB14, RAB15, RAB17, RAB1A, RAB21, RAB22A, RAB23, RAB27A, RAB27B, RAB29, RAB31, RAB32, RAB35, RAB38, RAB3A, RAB43, RAB4A, RAB4B, RAB4BP,
RAB5A, RAB5B, RAB5C, RAB7A, RAB8A, RAB9A, RABEP1, RABEP2, RABEPK, RABGAP1L, RABGEF1, RAC1, RAN, RAP1A, RAP1GAP, RAP2A, RAP2B, RAP2C, RAPGEF1, RAPGEF2, RASGEF1B, RASSF9, RBSN, RCC2, REP15,
RET, RFFL, RFTN1, RHOA, RHOB, RHOD, RHOV, RILP, RIN3, RND2, RNF11, RNF128, RNF13, RNF32, RPS27A, RPS6KC1, RRAGA, RRAGB, RRAGC, RRAGD, RUBCN, RUFY1, RUSC1, S1PR1, SAMD9L,
SCAMP2, SCAMP5, SCYL2, SDF4, SFTPB, SFTPC, SGK3, SH3GL1, SH3GL3, SH3TC2, SIAH1, SIAH2, SLA, SLA2, SLC11A1, SLC11A2, SLC17A8, SLC26A7, SLC29A3, SLC2A4, SLC30A2, SLC30A3, SLC30A4, SLC31A1, SLC31A2,
SLC34A1, SLC35D3, SLC38A9, SLC39A4, SLC40A1, SLC48A1, SLC6A4, SLC9A6, SLC9A7, SLC9A9, SMPD1, SNF8, SNX1, SNX10, SNX11, SNX12, SNX13, SNX14, SNX16, SNX17, SNX18, SNX19, SNX2, SNX20, SNX21,
SNX25, SNX27, SNX3, SNX30, SNX31, SNX32, SNX33, SNX4, SNX5, SNX6, SNX7, SNX8, SNX9, SORL1, SORT1, SPAST, SPG21, SPPL2A, SQSTM1, SRC, ST8SIA2, STAM, STAM2, STAMBP, STARD3,
STARD3NL, STEAP1, STEAP1B, STEAP2, STEAP3, STEAP4, STMN2, STS, STX12, STX4, STX6, STX7, STX8, SUN2, SYNDIG1, SYT11, SYT3, SYT5, SYTL4, TAB1, TAB2, TAB3, TBC1D12, TBC1D14, TBC1D16,
TBC1D5, TBK1, TCIRG1, TCN2, TF, TFRC, TGFB2, TGFBR1, TGFBRAP1, TGOLN2, TICAM1, TICAM2, TJAP1, TLR3, TLR4, TLR7, TLR8, TLR9, TM9SF2, TM9SF4, TMBIM1, TMEM106B, TMEM127, TMEM163, TMEM165,
TMEM175, TMEM184A, TMEM192, TMEM230, TMEM59, TMEM9, TMEM9B, TMUB1, TNF, TNFAIP1, TNIK, TNK2, TOM1, TOM1L1, TPCN1, TPCN2, TPT1, TRAF3, TRAF6, TRAK1, TRAK2, TRAPPC10, TRIM27, TRIM3, TSG101,
TSPAN15, TTPA, TUBA1A, TUBG1, TUBGCP4, TYRP1, UBA52, UBAP1, UBAP1L, UBB, UBC, UBE2D3, UNC13D, UNC93B1, USP10, USP6, USP8, UTS2R, UVRAG, VAC14, VAMP3, VAMP4, VAMP5, VAMP7, VAMP8,
VCAM1, VIPAS39, VMA22, VOPP1, VPS16, VPS18, VPS25, VPS26A, VPS26B, VPS26C, VPS28, VPS29, VPS33A, VPS33B, VPS35, VPS35L, VPS36, VPS37A, VPS37B, VPS37C, VPS37D, VPS39, VPS41, VPS45, VPS4A,
VPS4B, VPS50, VPS51, VPS52, VPS53, VPS8, VTA1, VTI1A, VTI1B, WASF2, WASH4P, WASH6P, WASHC2A, WASHC2C, WASHC3, WASHC4, WASHC5, WDFY1, WDFY2, WDR44, WDR48, WDR72, WDR83, WIPI1, WLS,
WNT3A, YKT6, ZC3HAV1, ZDHHC2, ZFYVE16, ZFYVE21, ZFYVE27, ZFYVE28, ZFYVE9, ZNRF1, ZNRF2, ZP2, ZP3
